Organism: Homo sapiens
Source: Enrichr library Rare Diseases AutoRIF Gene Lists
Set type: genes associated with a disease
Resource: https://amp.pharm.mssm.edu/geneshot/

Genes (107):
ABR, ACD, AHI1, ARFGEF2, ARX, ATOH1, BAD, BAX, BDNF, BMF, CA1, CA8, CASK, CASP3, CDK5, CEP290, CGN, CHAT, CHD7, CIT, COL4A1, CRPPA, CXCL12, CXCR4, DAB1,
DCX, DKC1, DYNC1H1, EMX2, EN2, EOMES, EXOSC3, FAS, FBXL4, FKRP, FKTN, FLNA, FRY, GFAP, HP, IFT88, IGF1R, IGF2R, ITPR1, M6PR, MARCO, MBP, MTOR, NDE1, NES,
NEUROD1, OPHN1, PAFAH1B1, PAK3, PARN, PAX6, PFAS, PFN1, PMM2, POGZ, POLE, POLR3A, POLR3B, POMGNT1, POMT1, POMT2, POR, PTCH1, PTER, RARS2, RELN, RHO, RTEL1, SAG, SEPSECS,
SHH, SLC33A1, SMS, SRD5A2, SRD5A3, SRPX2, TBR1, TERT, TINF2, TMEM67, TRIO, TSC1, TSC2, TSEN2, TSEN34, TSEN54, TUBA1A, TUBA8, TUBB, TUBB2A, TUBB2B, TUBB3, TUBG1, UBC, VLDLR,
WDR62, WDR73, WDR81, WNT1, XK, ZEB2, ZIC1

Set: Cerebellar hypoplasia
